Gene list: Polysplenia
Species: Homo sapiens
Database: Enrichr library GeDiPNet 2023
Set type: genes associated with a disease
Resource: http://gedipnet.bicnirrh.res.in/

Genes (16):
- ACVR2B (activin A receptor type 2B)
- CDON (cell adhesion associated, oncogene regulated)
- CFC1 (cryptic, EGF-CFC family member 1)
- CRIPTO (cripto, EGF-CFC family member)
- GDF1 (growth differentiation factor 1)
- GPC3 (glypican 3)
- GPC4 (glypican 4)
- LEFTY2 (left-right determination factor 2)
- MEGF8 (multiple EGF like domains 8)
- MMP21 (matrix metallopeptidase 21)
- MYCN (MYCN proto-oncogene, bHLH transcription factor)
- NPHP3 (nephrocystin 3)
- RAB23 (RAB23, member RAS oncogene family)
- RFWD3 (ring finger and WD repeat domain 3)
- WDR35 (WD repeat domain 35)
- ZIC3 (Zic family zinc finger 3)
